# SHOX-related short stature

Organism: Rattus norvegicus
Source: Rat Genome Database disease ontology annotations
Evidence codes: ISO sequence orthology

A bone development disease characterized by height below the third percentile for chronological age that has material basis in mutation in the SHOX gene or the SHOXY gene on chromosomes Xp22.33 and Yp11.2, respectively.

Genes annotated directly (1):
- Shox1 (SHOX homeobox 1): ISO from CTD; ISO from OMIM; ISO from ClinVar PMID:21262861

Identifier: DOID:0112120
Synonyms: idiopathic familial short stature; ISS
Parent terms: is a monogenic disease; is a bone development disease; is a Growth Disorders
